# UAGGGGC

Organism: Homo sapiens
Source: miEAA, miRBase Seed family mature

microRNAs (1):
hsa-miR-6789-5p
